MP:0001881 abnormal mammary gland physiology
Mus musculus, Enrichr library MGI Mammalian Phenotype 2017

Set type: genes associated with a phenotype

Genes (9):
Hoxc6, Lif, Mrtfa, Nos2, Pgr, Skil, Stat5a, Stat5b, ZNF613
